Organism: Homo sapiens
Source: Probes & Drugs

Targets (9):
- HTR1D (5-hydroxytryptamine receptor 1D): cellular pActivity 6.83
- HTR1E (5-hydroxytryptamine receptor 1E): cellular pActivity 5.75
- HTR2A (5-hydroxytryptamine receptor 2A): cellular pActivity 6.86
- HTR2B (5-hydroxytryptamine receptor 2B): cellular pActivity 6.82
- HTR2C (5-hydroxytryptamine receptor 2C): cellular pActivity 7.7
- HTR3A (5-hydroxytryptamine receptor 3A): cellular pActivity 6.38
- HTR5A (5-hydroxytryptamine receptor 5A): cellular pActivity 5.95
- HTR6 (5-hydroxytryptamine receptor 6): cellular pActivity 6.31
- HTR7 (5-hydroxytryptamine receptor 7): biochemical pActivity 7.8; cellular pActivity 7.59

Compound: PD133261
